motile cilium
Homo sapiens, Gene Ontology annotations

A cilium which may have a variable arrangement of axonemal microtubules and also contains molecular motors. It may beat with a whip-like pattern that promotes cell motility or transport of fluids and other cells across a cell surface, such as on epithelial cells that line the lumenal ducts of various tissues; or they may display a distinct twirling motion that directs fluid flow asymmetrically across the cellular surface to affect asymmetric body plan organization. Motile cilia can be found in single as well as multiple copies per cell.

Identifier: GO:0031514
Synonyms: motile cilia
Parent terms: is a cilium
Child terms with annotated genes: 9+0 motile cilium (5); 9+2 motile cilium (284)
Aspect: cellular component
Evidence codes: IBA biological aspect of ancestor; IC inferred by curator; IDA direct assay; IEA electronic annotation; IMP mutant phenotype; ISS sequence or structural similarity; TAS traceable author statement

Genes annotated directly (31):
- ADCY10 (adenylate cyclase 10): colocalizes with, IDA PMID:17591988
- AKAP4 (A-kinase anchoring protein 4): located in, IDA PMID:9822690; IEA
- BBS2 (Bardet-Biedl syndrome 2): is active in, IBA | located in, IDA PMID:18299575; IEA
- BBS4 (Bardet-Biedl syndrome 4): located in, IDA PMID:18299575; IEA
- BRWD1 (bromodomain and WD repeat domain containing 1): located in, IMP PMID:33389130
- CABYR (calcium binding tyrosine phosphorylation regulated): located in, IDA (part of epithelial cell) PMID:18421703; IEA
- CCDC39 (coiled-coil domain 39 molecular ruler complex subunit): is active in, TAS PMID:26387594
- CCDC40 (coiled-coil domain 40 molecular ruler complex subunit): is active in, IDA PMID:26387594
- CEP20 (centrosomal protein 20): is active in, IBA | located in, ISS; IEA
- DAAM1 (dishevelled associated activator of morphogenesis 1): located in, IDA PMID:26644512
- DNAH11 (dynein axonemal heavy chain 11): located in, IDA PMID:31178125; IEA
- DNAH2 (dynein axonemal heavy chain 2): located in, IDA PMID:31178125
- DNAH5 (dynein axonemal heavy chain 5): located in, IDA PMID:31178125
- DNAH9 (dynein axonemal heavy chain 9): located in, IDA PMID:31178125; IEA
- DNAJB13 (DnaJ heat shock protein family (Hsp40) member B13): located in, IDA PMID:27486783; IEA
- DNALI1 (dynein axonemal light intermediate chain 1): located in, IDA PMID:31178125; IEA
- DRC4 (dynein regulatory complex subunit 4): is active in, IDA PMID:26387594 | located in, IDA PMID:26387594; IEA; ISS
- HAVCR1 (hepatitis A virus cellular receptor 1): part of, IDA PMID:21536871
- IFT46 (intraflagellar transport 46): is active in, IBA | located in, ISS; IEA
- INTU (inturned planar cell polarity protein): located in, IDA PMID:26644512
- NPHP1 (nephrocystin 1): located in, IDA PMID:16885411
- OXCT2 (3-oxoacid CoA-transferase 2): located in, IDA PMID:11756565
- ROPN1B (rhophilin associated tail protein 1B): is active in, IBA | located in, IDA PMID:11278869; IEA
- ROPN1L (rhophilin associated tail protein 1 like): is active in, IBA | located in, IDA PMID:18421703; IEA
- RSPH1 (radial spoke head component 1): located in, IDA PMID:23993197; IEA
- RSPH4A (radial spoke head component 4A): located in, IC PMID:19200523
- RSPH9 (radial spoke head component 9): located in, IC PMID:19200523; ISS; IEA
- SAXO1 (stabilizer of axonemal microtubules 1): located in, IDA PMID:25673876
- SCNN1A (sodium channel epithelial 1 subunit alpha): located in, IDA PMID:22207244; IEA
- SPA17 (sperm autoantigenic protein 17): located in, IDA PMID:18421703
- TAS2R43 (taste 2 receptor member 43): located in, IDA PMID:19628819

Genes annotated directly: located in, IEA (103):
ADGB, SPEF1, EFCAB9, DNAH12, LYZL4, LRRC23, CEP89, DNAAF19, DNAH3, SPATA19, CCDC181, AK9, WDR64, CT55, CIMIP4, CALM1, HIF1A, GARIN2, ODF2, NEK5, MT-RNR2, CFAP99, LYZL6, C11orf42, CUL3,
TTLL1, CLXN, DRC3, RSPH10B, DNAAF11, SPAG16, AK7, CIMAP1B, IRGC, MORN5, AKAP3, CFAP119, SEPTIN10, DNHD1, TSSK4, SEPTIN6, CFAP43, ADAM15, KIF9, LRRC46, TPPP2, ACTA2, ACTL7A, TSSK3, LINC02914,
CFAP45, SLC9C1, CCDC42, CFAP69, FSCB, FHAD1, ZMYND12, DNAH6, PMFBP1, CFAP65, CIBAR1, CFAP58, SEPTIN4, RSPH10B2, CBY3, DCDC2C, DRC5, DRC2, QRICH2, IFT20, SEPTIN7, TCP11, SEPTIN2, SPEF2, NSUN7,
ODF1, MYCBPAP, SPAG6, DNAH1, DNAH7, PRKACA, CCDC38, DNAH17, DNAI1, FLACC1, BBS1, SEPTIN12, CFAP36, MROH2B, CD24, DYNLT4, TEX55, CFAP44, CBY1, CABCOCO1, SPATA3, CCDC34, SPATA6, HYDIN, DYNC2H1,
STARD10, MAK, DLD

Genes annotated directly: located in, ISS (9):
- LDHC (lactate dehydrogenase C)
- CFAP206 (cilia and flagella associated protein 206)
- IFT81 (intraflagellar transport 81)
- IFT52 (intraflagellar transport 52)
- CFAP300 (cilia and flagella associated protein 300)
- CFAP73 (cilia and flagella associated protein 73)
- CFAP100 (cilia and flagella associated protein 100)
- CFAP91 (cilia and flagella associated protein 91)
- CFAP61 (cilia and flagella associated protein 61)

Genes annotated directly: is active in, IBA (6):
- ARL13A (ARF like GTPase 13A)
- CATSPERG (catsper channel auxiliary subunit gamma)
- CFAP161 (cilia and flagella associated protein 161)
- MNS1 (meiosis specific nuclear structural 1)
- OFD1 (OFD1 centriole and centriolar satellite protein)
- WDR54 (WD repeat domain 54)

Genes annotated directly: located in, ISS; IEA (17):
ANXA1, WDR19, IFT88, DYNC2LI1, PAFAH1B1, CAMSAP3, MKKS, CABS1, IFT74, PKD1, DNAI4, SORD, TSSK1B, CFAP251, DRC9, IFT27, PKD2

Genes annotated directly: is active in, IBA | located in, IEA (6):
- ARL13B (ARF like GTPase 13B)
- CFAP70 (cilia and flagella associated protein 70)
- DRC7 (dynein regulatory complex subunit 7)
- IQUB (IQ motif and ubiquitin domain containing)
- ROPN1 (rhophilin associated tail protein 1)
- TSGA10 (testis specific 10)

Shown not to apply (1):
- DNAAF5 (dynein axonemal assembly factor 5): located in, IDA PMID:23040496; IDA PMID:25232951

Further genes annotated to more specific terms (174):
IL4I1, RSPH6A, PGAM4, KATNIP, TACR2, CFAP276, CALM2, TLE6, TEKT4, LDHA, TUBB4B, TOMM20, TACR3, CALM3, CETN2, CFAP210, TUBB3, RSPH3, TUBB8, HSPD1, TEKTIP1, SPAG8, SAXO2, EPPIN, AK1,
CATSPER2, SPMIP9, EFCAB6, SPACA9, SPACA3, CYB5D1, TEKT2, CST11, TCP11X2, DNAI2, SLC9B1, ODAD3, CATSPER3, SPATA7, CATSPERT, CFAP95, DRC1, EFHC2, CATSPERB, SLC22A14, CATSPERH, HSP90AA1, GK2, PSMA6, TUBB2B,
ABHD2, RIBC2, ATP1A4, CCDC172, CFAP53, DYNLL2, SPMIP6, CATSPERQ, ODAD4, VPS13A, BBOF1, DRD2, PACRG, CCDC146, ATP1A1, CCR6, SSX1, PCDH11Y, HYAL3, DYDC1, ATG16L1, PFKM, CIMAP1A, PGK2, TBC1D21,
UNC119B, CETN1, SAXO4, GSTM3, AK2, TCP11X1, TACR1, CFAP107, USP26, ATP1B1, NHERF1, EFHC1, ATP2B4, CFAP141, TSSK6, TTLL3, TTLL8, TUBB, SLIRP, HVCN1, TEKT1, AK8, CFAP77, TEKT5, DUSP21,
CD52, CFAP74, VDAC2, ADAM32, RSPH14, TMEM232, CFAP52, RHO, CFAP126, RPGR, OAZ3, TTC29, SPACA5, CIMIP2C, CFAP90, CFAP68, TEKT3, CATSPERZ, FSIP2, TUBA1A, TUBB2A, SPMIP10, SLC26A3, TEKTL1, CIMIP2A,
TMEM217, TUBB1, DRC8, TUBB4A, EFHB, ENKUR, CATSPER1, DNAH10, PPP3R2, CATSPERE, SPMIP11, GABARAP, DEFB1, CFAP144, WBP2NL, NME5, SPATA33, TXNDC2, KCNU1, KIF2A, CATSPERD, IFT172, CLPSL2, CROCC, SLC26A8,
PIERCE2, CATSPER4, RIBC1, ATP1B3, CFAP20, RAP1A, DNAH14, RNF38, DNAH8, PIERCE1, SLC9B2, SLC26A6, CFAP221, PTCHD3, SQSTM1, CTSH, CFAP57, ODAD1, TUBA3D, NME7, DDX6, NME8, CNBD2, SPMIP8
